guanyl ribonucleotide binding
Rattus norvegicus, Gene Ontology annotations

Binding to a guanyl ribonucleotide, any compound consisting of guanosine esterified with (ortho)phosphate or an oligophosphate at any hydroxyl group on the ribose moiety.

Identifier: GO:0032561
Parent terms: is a guanyl nucleotide binding; is a purine ribonucleotide binding
Child terms with annotated genes: GTP binding (344); GMP binding (4); GDP binding (75); cGMP binding (12); cyclic-di-GMP binding (1); 2',3'-cyclic GMP-AMP binding (2)
Aspect: molecular function
Further genes annotated only to more specific terms: 369
Evidence codes: ISO sequence orthology; ISS sequence or structural similarity

Genes annotated directly (1):
- Rragb (Ras-related GTP binding B): enables, ISS; ISO
